HPO Gene-Disease Associations
Organism: Homo sapiens
Source: Harmonizome
Phenotype-causing gene mutations of human phenotypes from disease knowledgebases

## antegonial notching of mandible
Genes: FLNA, KCNJ2

## malrotation of colon
An anatomical anomaly that results from an abnormal rotation of the gut as it returns to the abdominal cavity during embryogenesis. (Human Phenotype Ontology, HP_0004785)
Genes: NIPBL, TFAP2A

## hyperplastic colonic polyposis
Presence of multiple hyperplastic polyps in the colon. Hyperplastic polyps are generally about 5 mm in size and show hyperplastic mucosal proliferation. (Human Phenotype Ontology, HP_0012183)
Genes: BMPR1A

## eeg with spike-wave complexes
Complexes of spikes (<70 ms) and sharp waves (70-200 ms), which are sharp transient waves that have a strong association with epilepsy, in cerebral electrical activity recorded along the scalp by electroencephalography (EEG). (Human Phenotype Ontology, HP_0010850)
Genes: KCNMA1

## subependymal nodules
Small nodular masses which originate in the subependymal region of the lateral ventricles and protrude into the ventricular cavity. They may represent subependymal hamartomas of tuberous sclerosis or nodular heterotopia of grey matter. (Human Phenotype Ontology, HP_0009716)
Genes: TSC1, TSC2

## thoracolumbar interpediculate narrowness
A reduction of the distance between thoracolumbar vertebral pedicles. (Human Phenotype Ontology, HP_0008484)
Genes: NPR2

## radially deviated wrists
Genes: PITX1

## firm muscles
Genes: GAA, PIEZO2

## choroid plexus cyst
A cyst occurring within the choroid plexus within a cerebral ventricle. (Human Phenotype Ontology, HP_0002190)
Genes: FH, PHGDH, ZSWIM6

## epidermal nevus
Epidermal naevi are due to an overgrowth of the epidermis and may be present at birth (50%) or develop during childhood. (Human Phenotype Ontology, HP_0010816)
Genes: HRAS, KRAS

## urocanic aciduria
An increased concentration of urocanic acid in the urine. (Human Phenotype Ontology, HP_0012237)
Genes: UROC1

## pseudoarthrosis
A pathologic entity characterized by a developmental defect in a long bone leading to bending and pathologic fracture, with inability to form a normal bony callus with subsequent fibrous nonunion, leading to the pseudarthrosis (or false joint). (Human Phenotype Ontology, HP_0005864)
Genes: EFNB1, FGFR1, LMNA, NF1, WNT7A, ZMPSTE24

## fasciitis
Genes: TNFRSF1A

## periarticular subcutaneous nodules
Subcutaneous nodules that are located in the vicinity of joints. (Human Phenotype Ontology, HP_0007470)
Genes: ASAH1

## euthyroid multinodular goiter
Genes: DICER1

## c2-c3 subluxation
A partial dislocation of the intervertebral joint between the second and third cervical vertebrae. (Human Phenotype Ontology, HP_0008456)
Genes: FLNB

## broad forearm bones
Abnormally wide bone of the skeleton of forearm. (Human Phenotype Ontology, HP_0003971)
Genes: SHOX

## synovitis
A connective tissue disease that results_in inflammation located_in synovial membrane that lines a synovial joint which causes pain and swelling. (Human Disease Ontology, DOID_2703)
Genes: NOD2, PTPN11

## 4-hydroxyphenylacetic aciduria
Increased concentration of 4-hydroxyphenylacetic acid in the urine. (Human Phenotype Ontology, HP_0003607)
Genes: HPD

## constrictive pericarditis
Genes: PRG4

## absence of pectoralis minor muscle
Aplasia (congenital absence) of the pectoralis minor. (Human Phenotype Ontology, HP_0005255)
Genes: LMX1B

## phenylpyruvic acidemia
Genes: PAH

## abnormality of the tragus
An abnormality of the tragus. (Human Phenotype Ontology, HP_0009912)
Genes: EFTUD2, GLI2, KCTD1, RNU4ATAC, SALL1

## hitchhiker thumb
With the hand relaxed and the thumb in the plane of the palm, the axis of the thumb forms an angle of at least 90 degrees with the long axis of the hand. (Human Phenotype Ontology, HP_0001234)
Genes: CHSY1, FLNB, SLC26A2

## hamartomatous polyps
Polyp-like protrusions which are histologically hamartomas. These can occur throughout the gastrointestinal tract. Hamartomatous polyps are composed of the normal cellular elements of the gastrointestinal tract, but have a markedly distorted architecture. (Human Phenotype Ontology, HP_0004390)
Genes: PTCH1, PTCH2, PTEN, SMAD4, STK11, SUFU

## episodic hemiplegia
Transient episodes of weakness of the arm, leg, and in some cases the face on one side of the body. (Human Phenotype Ontology, HP_0012194)
Genes: ATP1A2

## lens luxation
Complete dislocation of the lens of the eye. (Human Phenotype Ontology, HP_0012019)
Genes: COL11A1, PAX2

## hyperchylomicronemia
OMIM mapping confirmed by DO. [SN]. (Human Disease Ontology, DOID_14118)
Genes: APOA5, LPL

## limitation of knee mobility
An abnormal limitation of knee joint mobility. (Human Phenotype Ontology, HP_0010501)
Genes: COL2A1

## tics
Genes: PANK2, PDGFB, SLITRK1, VPS13A

